Relations of Homo sapiens MTSS1 in curated interaction databases, through Pathway Commons

MTSS1 interacts with ACTA1 (IntAct/DIP) [PMID 12570871, 17292833]; ACTBL2 (BioGRID) [PMID 35122005]; BTRC (BioGRID) [PMID 24318128]; CSNK1D (BioGRID) [PMID 24318128]; CTTN (IntAct) [PMID 15688017]; CUL1 (BioGRID) [PMID 24318128]; CUL4B (BioGRID) [PMID 30945288]; CXCR4 (BioGRID) [PMID 28264927]; EEF1E1 (BioGRID) [PMID 35122005]; EIF3F (BioGRID) [PMID 35122005]; FBXW11 (BioGRID) [PMID 25332235]; HTT (BIND/IntAct/HPRD) [PMID 15383276]; ITCH (BioGRID) [PMID 28264927]; LINC00491 (BioGRID) [PMID 36496997]; MTSS2 (BioGRID) [PMID 33961781]; MZF1 (BioGRID) [PMID 32929338]; PSMC3 (BioGRID) [PMID 35122005]; PSMD11 (BioGRID) [PMID 35122005]; PTPRD (DIP/HPRD) [PMID 12570871]; RAB5A (BioGRID) [PMID 28264927]; RAB7A (BioGRID) [PMID 28264927]; RBCK1 (BioGRID) [PMID 35122005]; RBX1 (BioGRID) [PMID 24318128]; RECQL5 (IntAct/BioGRID/HPRD) [PMID 16169070]; RELA (BioGRID) [PMID 35122005].
MTSS1 interacts with SKP1 (BioGRID) [PMID 24318128]; SLC3A2 (BioGRID) [PMID 35122005]; TRIM21 (BioGRID) [PMID 35122005]; TRIM28 (BioGRID) [PMID 35122005]; ZRANB1 (BioGRID) [PMID 35944360].